Organism: Candidozyma auris
Source: Gene Ontology annotations
Aspect: molecular function
Evidence codes: IEA electronic annotation

Genes annotated directly: enables, IEA (23):
B9J08_000067, B9J08_000587, B9J08_001311, B9J08_001416, B9J08_001427, B9J08_001869, B9J08_002203, B9J08_002676, B9J08_004138, CJI97_000073, CJI97_000564, CJI97_000589, CJI97_001177, CJI97_001188, CJI97_001293, CJI97_001579, CJI97_002530, CJI97_002729, CJI97_004201, CJI97_004254, CJI97_004306, CJI97_004348, CJI97_005450

Further genes annotated to more specific terms (12):
B9J08_000561, B9J08_000803, B9J08_000810, B9J08_001137, B9J08_001463, B9J08_001823, B9J08_002608, B9J08_002987, B9J08_003478, B9J08_004653, B9J08_005002, B9J08_005213

GO term: actin binding
Binding to monomeric or multimeric forms of actin, including actin filaments.
Identifier: GO:0003779
Parent terms: is a cytoskeletal protein binding
Child terms with annotated genes: actin monomer binding (2); actin filament binding (12)
